renal system development
Mus musculus, miEAA, miRPathDB GO Biological process mature

microRNAs (3):
- mmu-miR-133b-3p
- mmu-miR-133a-3p
- mmu-miR-1949
